# background diabetic retinopathy

Organism: Drosophila melanogaster
Source: Alliance of Genome Resources disease annotations
Evidence codes: IEA electronic annotation

This is the earliest stage of diabetic retinopathy, which involves damaged blood vessels in the retina beginning to leak extra fluid and small amounts of blood into the eye.

Associated genes (5):
- Cat (Catalase): marker via orthology, IEA based on CAT (Hsa)
- CatB (Catalase B): marker via orthology, IEA based on CAT (Hsa)
- Mcr (Macroglobulin complement-related): implicated via orthology, IEA based on A2M (Hsa)
- Pvf1 (PDGF- and VEGF-related factor 1): marker via orthology, IEA based on PDGFB (Hsa)
- Pvr (PDGF- and VEGF-receptor related): marker via orthology, IEA based on FLT1 (Hsa)

Identifier: DOID:13208
Synonyms: BDR; non proliferative diabetic retinopathy; nonproliferative diabetic retinopathy; NPDR
Parent terms: is a diabetic retinopathy
